# ZNF366 (zinc finger protein 366) (part 3 of 3)

Organism: Homo sapiens
Source: GTRD 20.06
Method: at least one ChIP-seq meta-cluster of the factor in the promoter, -1000 to +100 bp from the transcription start site

Bound genes, continued:
NOCT, NOL4L, NOL4L-AS1, NOL6, NOL8, NONO, NOP10, NOP2, NOPCHAP1, NOSIP, NOTCH4, NOVA1, NOVA1-DT, NOX5, NPAS3, NPAT, NPEPPS, NPEPPSP1, NPLOC4, NPM1, NPR1, NPTN, NQO2, NQO2-AS1, NR1D2,
NR1H2, NR1H3, NR2C2, NR2F1, NR2F1-AS1, NR3C1, NR4A2, NR4A3, NR6A1, NRBP1, NREP, NRG1, NRG4, NRIP3-DT, NRL, NRM, NRN1, NRP1, NRP2, NRSN2, NRSN2-AS1, NRXN2, NSD3, NSFL1C, NSMCE2,
NSMF, NSUN4, NTAN1, NTF4, NTHL1, NTMT1, NTNG2, NTRK2, NTSR1, NUBPL, NUDT1, NUDT10, NUDT16, NUDT16-DT, NUDT16L2P, NUDT17, NUDT22, NUDT4, NUDT5, NUF2, NUFIP2, NUMA1, NUMA1-AS1, NUP155, NUP188,
NUP214, NUP42, NUP62, NUSAP1, NUTF2, NUTM1, NXF1, NXN, NXNL2, NXPH4, OAS1, OASL, OAZ3, OBI1, OBSL1, OCIAD2, ODAD1, ODAD2, OGA, OGDH, OGFRL1, OLA1, OLFM2, OLFML2B, OLR1,
ONECUT2, OPN3, OPTN, OR2AT1P, OR4G3P, OR51J1, OR7G3, OR7H1P, ORAI1, ORC1, ORC2, ORC4, ORC6, OS9, OSBP, OSBPL11, OSBPL7, OSCAR, OSER1, OSER1-DT, OSGEP, OSGIN2, OSM, OST4, OSTM1,
OTOP2, OTUD3, OTUD5, OTUD6B, OTUD6B-AS1, OXCT1, OXER1, OXNAD1, OXSR1, P2RX4, P2RX5, P2RX5-TAX1BP3, P2RY12, P2RY13, P2RY14, P2RY6, P2RY8, P3H1, P3H2-AS1, P3H3, P4HA1, P4HA2, P4HA3, PABIR2, PABIR3,
PABPC1, PABPC4, PACC1, PACSIN1, PAFAH1B1, PAIP2, PAK1, PALS1, PAM, PAMR1, PAN3, PANK2, PAPLN, PAPPA, PAPSS1, PAPSS2, PAQR5, PARAIL, PARD6A, PARN, PARP1, PARP10, PARP2, PARP3, PARVB,
PATL1, PATL1-DT, PATL2, PATZ1, PAWR, PAX3, PAX6, PAX8, PAX8-AS1, PAX9, PAXBP1, PBK, PBX1, PBX2, PBX3, PBX4, PCAT19, PCBP1-AS1, PCBP2, PCBP3, PCCA, PCDH1, PCDH10, PCDH10-DT, PCDH12,
PCDH9, PCED1B, PCED1B-AS1, PCGF1, PCGF2, PCID2, PCIF1, PCK2, PCM1, PCNX2, PCOLCE, PCP4L1, PCTP, PCYOX1, PDC, PDCD10, PDCD1LG2, PDCD4, PDCD6IP, PDCD7, PDE1B, PDE2A, PDE3A, PDE4B, PDE4D,
PDE6D, PDE7A, PDE8A, PDGFB, PDGFC, PDLIM2, PDLIM7, PDP1, PDP2, PDS5A, PDS5B, PDSS1, PDSS2, PDXK, PDYN-AS1, PDZD4, PDZD8, PEA15, PECAM1, PECR, PEG10, PELATON, PELI2, PELO, PER1,
PER3, PES1, PEX13, PEX3, PFKL, PFKM, PFKP, PFN1, PFN3, PGA3, PGAP1, PGAP4, PGAP6, PGCKA1, PGD, PGGT1B, PGM2L1, PHACTR2, PHAX, PHC1, PHC2, PHF1, PHF12, PHF19, PHF2,
PHF21A, PHF23, PHF3, PHGDH, PHKB, PHLDA2, PHLDB1, PHLDB3, PHOSPHO1, PHOSPHO2, PHRF1, PHYHIPL, PI16, PIAS1, PIAS3, PICALM, PICART1, PIGM, PIGP, PIGR, PIGS, PIGW, PIH1D2, PIK3CA, PIK3CA-DT,
PIK3CD, PIK3CD-AS1, PIK3CD-AS2, PIK3R1, PIK3R3, PIK3R4, PIK3R5, PILRA, PIMREG, PIN4, PIP4K2A, PIP4K2B, PIP4P1, PIP4P2, PIPOX, PIRAT1, PISD, PITPNC1, PITPNM1, PITPNM2, PITX1, PITX1-AS1, PITX2, PITX3, PIWIL2,
PIWIL4, PJVK, PKD1, PKD2, PKM, PKN2, PKNOX2, PKNOX2-DT, PKP1, PKP3, PLA1A, PLA2G4A, PLA2G6, PLAC8, PLAG1, PLAGL1, PLAGL2, PLAU, PLB1, PLBD1, PLCH1, PLCXD2, PLD2, PLD4, PLEK,
PLEKHA4, PLEKHA5, PLEKHA7, PLEKHA8P1, PLEKHG2, PLEKHG3, PLEKHH3, PLEKHM1, PLEKHO1, PLIN2, PLOD1, PLOD3, PLP1, PLPP3, PLPP6, PLPPR2, PLRG1, PLS1, PLTP, PLXDC1, PLXNA3, PLXNC1, PLXND1, PMAIP1, PMFBP1,
PMP22, PMPCB, PNCK, PNISR, PNKP, PNN, PNP, PNPLA1, PNPLA4, PNPLA7, PNPO, PNRC1, PNRC2, POGLUT1, POGLUT3, POLA1, POLA2, POLD1, POLD4, POLDIP3, POLG, POLG-DT, POLG2, POLK, POLQ,
POLR1B, POLR1C, POLR1H, POLR1HASP, POLR2D, POLR2G, POLR2H, POLR3C, POLR3D, POLR3E, POLR3GL, POLR3H, POMP, POP5, POR, POT1, POU2F1, POU2F2, POU3F2, POU6F1, POU6F2, PPA2, PPARA, PPARG, PPARGC1B,
PPBPP1, PPCDC, PPEF1, PPFIA1, PPFIA4, PPFIBP1, PPIA, PPID, PPIE, PPIL2, PPIL3, PPIL6, PPM1D, PPM1F, PPM1N, PPME1, PPP1CC, PPP1R12A, PPP1R12B, PPP1R12C, PPP1R14A, PPP1R14B, PPP1R15A, PPP1R16A, PPP1R16B,
PPP1R18, PPP1R3B, PPP1R3F, PPP1R9B, PPP2CB, PPP2R1A, PPP2R1B, PPP2R2A, PPP2R5C, PPP2R5CP, PPP2R5D, PPP3CA, PPP3CA-DT, PPP3CC, PPP3R1, PPP4R1, PPP4R3A, PPP4R3B, PPP4R3B-DT, PPP5D1P, PPP6R1, PPP6R3, PPT1, PPTC7, PRAG1,
PRAM1, PRAME, PRC1, PRCC, PRCP, PRDM1, PRDM10, PRDM11, PRDM15, PRDM6, PRDM8, PRDX1, PRDX5, PRDX6, PREP, PREX1, PREX2, PRICKLE2-AS3, PRKAG2, PRKAG2-AS2, PRKAR1A, PRKCA, PRKCB, PRKCD, PRKCE,
PRKCH, PRKCI, PRKD3, PRKRA, PRMT1, PRMT5, PROCA1, PROCR, PRORSD1P, PROSER2-AS1, PROZ, PRPF19, PRPF38A, PRPF39-DT, PRPF40A, PRPSAP1, PRPSAP2, PRR11, PRR13, PRR16, PRR5L, PRR7, PRRC2A, PRRC2B, PRRC2C,
PRRT2, PRRX1, PRSS22, PRSS36, PRSS41, PRTFDC1, PRUNE2, PRXL2A, PRXL2C, PSAP, PSAT1, PSD2-AS1, PSEN1, PSIP1, PSKH1, PSMB10, PSMB2, PSMB3, PSMB6, PSMC5, PSMD11, PSMD13, PSMD7, PSMD7-DT, PSME1,
PSME3, PSME3IP1, PSPH, PTBP1, PTCH1, PTENP1, PTENP1-AS, PTGER2, PTGER4, PTGES3, PTGFRN, PTGIR, PTGIS, PTGR2, PTGS2, PTH1R, PTH2, PTK2B, PTMA, PTMS, PTPN12, PTPN18, PTPN23-DT, PTPN4, PTPN7,
PTPRD, PTPRD-AS1, PTPRD-DT, PTPRG, PTPRH, PTPRO, PTRH2, PTS, PTTG1IP, PTX3, PUM1, PUM2, PURB, PUS10, PUSL1, PVT1, PXDC1, PXK, PXN, PXN-AS1, PXYLP1, PYCARD, PYGB, QKI, QPCT,
QRICH1, QRSL1, QSER1, QSOX1, QTMAN, R3HDM2, R3HDM2-DT, RAB11B, RAB11B-AS1, RAB11FIP1, RAB11FIP2, RAB11FIP5, RAB12, RAB13, RAB17, RAB27A, RAB29, RAB31, RAB33B, RAB33B-AS1, RAB34, RAB35, RAB35-AS1, RAB3A, RAB3C,
RAB43, RAB4B, RAB5A, RAB6A, RAB7B, RAB8B, RAB9A, RAB9BP1, RABEP1, RABGAP1L, RABGEF1, RABL3, RACGAP1, RAD1, RAD51, RAD51B, RAD52, RAD54B, RAE1, RAF1, RAI1, RALGAPB, RALY, RAMP1, RANBP9,
RANGAP1, RAP1GAP, RAP1GDS1, RAPGEF1, RAPGEF2, RAPGEFL1, RAPH1, RARA, RARG, RARS1, RASA1, RASD2, RASGEF1B, RASGRF1, RASGRP3, RASGRP4, RASL10A, RASSF1, RASSF2, RB1, RBBP4, RBBP6, RBBP7, RBFA, RBFOX2,
RBIS, RBM12B, RBM12B-DT, RBM14, RBM14-RBM4, RBM23, RBM34, RBM47, RBMS2, RBMS3, RBMS3-AS2, RBMS3-AS3, RBMXL1, RBP7, RBPJ, RBPJL, RBPMS, RBPMS-AS1, RBSN, RBX1, RC3H1-DT, RC3H2, RCAN1, RCBTB2, RCC2,
RCCD1, RCHY1, RCL1, RCN1, RCOR1, RCOR3, RCSD1, RDH10-AS1, RDM1, RDUR, REEP5, REL, REL-DT, RELA, RELT, REM2, REPIN1, REPS1, RER1, RERE, RERG, REV1, REV3L, REXO1, REXO5,
RFC2, RFK, RFTN1, RFX2, RFX2-AS1, RFX3, RFX4, RFX7, RGL1, RGL2, RGL3, RGMB, RGMB-AS1, RGS12, RGS14, RGS18, RGS20, RGS3, RGS6, RGS9, RHBDD2, RHBDD3, RHBDF1, RHBDL3, RHCE,
RHEB, RHEX, RHOBTB2, RHOBTB3, RHOC, RHOF, RHOG, RHOQ, RIC8B, RILP, RIMKLB, RIMS3, RIN3, RING1, RINL, RIOK2, RIOK3, RIOX1, RIOX2, RIPOR1, RIPOR3, RMDN3, RMI1, RMP64, RN7SK,
RN7SKP117, RN7SKP134, RN7SKP190, RN7SKP248, RN7SL145P, RN7SL254P, RN7SL296P, RN7SL33P, RN7SL346P, RN7SL353P, RN7SL36P, RN7SL446P, RN7SL471P, RN7SL473P, RN7SL523P, RN7SL580P, RN7SL692P, RN7SL69P, RN7SL724P, RN7SL814P, RN7SL836P, RNA5S17, RNA5SP155, RNA5SP431, RNA5SP434,
RNA5SP441, RNA5SP453, RNA5SP55, RNA5SP72, RNA5SP77, RNASE4, RNASE6, RNASEK-C17orf49, RND1, RND3, RNF115, RNF125, RNF13, RNF135, RNF14, RNF144A, RNF145, RNF166, RNF167, RNF170, RNF19A, RNF19B, RNF2, RNF20, RNF213,
RNF215, RNF217, RNF43, RNF5, RNF6, RNF8, RNFT1-DT, RNFT2, RNGTT, RNH1, RNPEP, RNPEPL1, RNPS1, RNU1-19P, RNU1-32P, RNU11, RNU12, RNU2-58P, RNU2-61P, RNU2-6P, RNU4-13P, RNU4-2, RNU4-86P, RNU4-9P, RNU5A-1,
RNU5B-4P, RNU5D-1, RNU5E-4P, RNU5E-6P, RNU5F-1, RNU5F-7P, RNU6-1013P, RNU6-1061P, RNU6-107P, RNU6-1105P, RNU6-1110P, RNU6-112P, RNU6-1136P, RNU6-1137P, RNU6-1196P, RNU6-1227P, RNU6-1228P, RNU6-1262P, RNU6-1300P, RNU6-163P, RNU6-188P, RNU6-212P, RNU6-470P, RNU6-553P, RNU6-563P,
RNU6-600P, RNU6-609P, RNU6-611P, RNU6-615P, RNU6-628P, RNU6-643P, RNU6-645P, RNU6-707P, RNU6-784P, RNU6-796P, RNU6-844P, RNU6-9, RNU6-955P, RNU6-990P, RNU6-992P, RNU6ATAC, RNU6ATAC32P, RNU7-196P, RNU7-54P, RNVU1-1, RNVU1-14, RNVU1-15, RNVU1-2, RNVU1-21, RNVU1-22,
RNVU1-23, RNVU1-27, RNVU1-28, RNVU1-32, RNVU1-6, RNVU1-7, RNY1, RNY3, RNY3P11, RNY4, ROBO2, ROBO4, ROCK1, ROCK2, ROGDI, ROR1, RORA-AS1, RORB, ROSSALIND, RPA3, RPH3AL, RPH3AL-AS1, RPL10AP4, RPL11, RPL12,
RPL14, RPL15, RPL15P11, RPL17, RPL17-C18orf32, RPL18, RPL21P123, RPL21P31, RPL22L1, RPL23, RPL23A, RPL23AP5, RPL23AP61, RPL24, RPL26, RPL27, RPL3, RPL30P12, RPL30P5, RPL31, RPL31P21, RPL31P29, RPL32P3, RPL34, RPL34-DT,
RPL35AP, RPL36, RPL36A, RPL36A-HNRNPH2, RPL38, RPL4, RPL41, RPL5, RPL6, RPL8P5, RPL9P14, RPLP0, RPLP0P2, RPPH1, RPRD1A, RPRD1B, RPRD2, RPRM, RPS10P11, RPS14P6, RPS15, RPS15A, RPS15AP23, RPS15AP32, RPS17P16,
RPS17P7, RPS18P1, RPS19, RPS19BP1, RPS2, RPS20P28, RPS25P10, RPS26, RPS27A, RPS27P30, RPS27P5, RPS28P5, RPS29, RPS29P10, RPS2P37, RPS3, RPS4X, RPS5P5, RPS6KA1, RPS6KA3, RPS7, RPS8P6, RPS9, RPSAP18, RPTOR,
RPUSD1, RPUSD3, RRAGD, RRAS, RRM2B, RRP15, RSF1, RSPH3, RSPH4A, RSPO2, RSPO3, RSPRY1, RSRP1, RTCB, RTN1, RTN2, RTN4, RTN4IP1, RUBCNL, RUFY1, RUFY3, RUNX3, RUSC1, RUVBL1, RUVBL2,
RWDD3, RWDD3-DT, RXFP1, RXFP4, RXRA, RYR3, S100A11, S100A13, S100A16, S100A4, S100A6, S100A8, S100A9, S100PBP, S1PR1, SAA1, SACM1L, SAE1, SAG, SALL1, SALL2, SAMD13, SAMD9L, SAMHD1, SAP130,
SAP30, SAP30-DT, SAP30L, SAP30L-AS1, SART3, SASH1, SASS6, SAT1, SAT1-DT, SATB1, SATB2, SATB2-AS1, SAV1, SAXO5, SBDS, SBF2, SBK1, SC5D, SCAANT1, SCAF11, SCAF4, SCAMP4, SCAND3, SCAP, SCARA3,
SCARB1, SCARF1, SCARNA17, SCARNA2, SCCPDH, SCD5, SCG3, SCIMP, SCLY, SCML4, SCN1A, SCN1B, SCN2B, SCN4B, SCN9A, SCNN1B, SCNN1G, SCO1, SCOC, SCPEP1, SCRN3, SCRT1, SCRT2, SCUBE1-AS1, SCUBE2,
SCUBE3, SCYL1, SCYL2, SCYL3, SDC2, SDC3, SDCBP2, SDCCAG8, SDF2, SDHAF3, SDHAP2, SDS, SEC11A, SEC14L1, SEC14L3, SEC1P, SEC23A, SEC23A-AS1, SEC23IP, SEC24B, SEC24B-AS1, SEC24D, SEC61B, SEC63, SECISBP2,
SEH1L, SEL1L, SEL1L2, SEL1L3, SELENOF, SELENOM, SELENOOLP, SELENOW, SELL, SELPLG, SEM1, SEMA3A, SEMA3C, SEMA3D, SEMA4A, SEMA4D, SEMA5B, SEMA6D, SENP1, SEPHS1, SEPTIN10, SEPTIN11, SEPTIN2, SEPTIN4, SEPTIN9,
SEPTIN9-DT, SERINC1, SERP1, SERPINB2, SERPINB6, SERPINB8, SERPINI1, SERTAD2, SERTAD4, SESN1, SESN3, SETD1B, SETD5, SETD9, SETDB1, SETX, SEZ6L, SF1, SFN, SFRP5, SFT2D1, SFT2D3, SFTA2, SGCE, SGF29,
SGK1, SGK3, SGMS2, SGPP2, SGTB, SH2B2, SH2D2A, SH2D4A, SH2D5, SH2D7, SH3BGR, SH3BGRL, SH3BP1, SH3BP4, SH3BP5L, SH3D19, SH3GL1, SH3TC1, SH3TC2, SHC1, SHISA5, SHISAL2B, SHOC2, SHOX2, SHQ1,
SIAE, SIAH1, SIDT1, SIDT2, SIGLEC15, SIGLEC6, SIGLEC9, SIL1, SIN3A, SINHCAF, SIPA1L1, SIPA1L2, SIPA1L3, SIRPA, SIRPB1, SIRPB2, SIRT1, SIRT3, SIRT5, SIRT6, SIX1, SIX2, SIX4, SIX5, SKA2,
SKAP2, SKIC8, SKIDA1, SKIL, SLA, SLAIN1, SLAIN2, SLAMF1, SLAMF8, SLC12A4, SLC12A5-AS1, SLC12A6, SLC12A9, SLC12A9-AS1, SLC13A2, SLC15A2, SLC15A3, SLC16A1, SLC16A12-AS1, SLC16A13, SLC16A2, SLC16A3, SLC16A6, SLC16A9, SLC17A2,
SLC18A1, SLC18B1, SLC1A3, SLC1A4, SLC1A5, SLC20A1, SLC20A2, SLC22A23, SLC22A4, SLC22A5, SLC23A2, SLC24A1, SLC24A4, SLC25A14, SLC25A19, SLC25A21, SLC25A23, SLC25A25, SLC25A27, SLC25A28, SLC25A40, SLC25A43, SLC25A45, SLC25A46, SLC25A6,
SLC26A10P, SLC26A9, SLC27A1, SLC27A3, SLC28A2-AS1, SLC2A13, SLC2A3, SLC2A5, SLC30A10, SLC33A2, SLC35A5, SLC35B2, SLC35F2, SLC35F3, SLC35F5, SLC35H1, SLC36A1, SLC37A2, SLC38A1, SLC38A10, SLC38A4-AS1, SLC38A6, SLC39A10, SLC39A13, SLC39A13-AS1,
SLC39A8, SLC3A2, SLC41A2, SLC41A3-AS1, SLC43A1, SLC43A2, SLC43A3, SLC44A1, SLC44A2, SLC44A3-AS1, SLC49A4, SLC4A1AP, SLC4A5, SLC4A7, SLC50A1, SLC51A, SLC66A2, SLC67A1, SLC6A1, SLC6A12, SLC6A2, SLC6A6, SLC6A8, SLC7A1, SLC7A2-IT1,
SLC7A5, SLC7A6, SLC7A7, SLC7A8, SLC8A1, SLC8A3, SLC9A1, SLC9A5, SLC9A6, SLC9A8, SLCO2A1, SLCO2B1, SLCO3A1, SLFN11, SLFN13, SLFN5, SLIT1, SLIT3, SLITRK3, SLPI, SLTM, SLX4IP, SMAD1, SMAD2, SMAD3,
SMAD5, SMAD6, SMAP2, SMARCA2, SMARCAD1-DT, SMARCC2, SMARCD2, SMARCD3, SMCHD1, SMCO4, SMCR8, SMG1, SMG1P1, SMG1P3, SMG1P5, SMG6, SMG7, SMG7-AS1, SMIM10, SMIM15, SMIM19, SMIM20, SMIM26, SMIM35, SMNDC1,
SMPD2, SMS, SMU1, SMURF2, SNAI3, SNAP23, SNAP29, SNAPC2, SNCA, SND1, SNHG15, SNHG28, SNHG31, SNHG32, SNHG4, SNHG7, SNORA15B-2, SNORA21, SNORA48, SNORA78, SNORA84, SNORD114-30, SNORD12C, SNORD13D, SNORD15A,
SNORD2, SNORD43, SNORD48, SNORD52, SNORD84, SNRNP200, SNRNP40, SNRPA, SNRPB, SNRPC, SNRPF, SNRPF-DT, SNTB1, SNTB2, SNX10, SNX14, SNX16, SNX21, SNX27, SNX30, SNX30-DT, SNX32, SNX8, SOAT2, SOCS1,
SOCS2, SOCS2-AS1, SOCS3, SOCS3-DT, SOD1P1, SOD2, SORBS3, SORL1, SORT1, SOS1, SOWAHC, SOWAHD, SOX2, SOX2-OT, SOX4, SOX6, SOX8, SP1, SP100, SP110, SP140, SP3, SP4, SP7, SP8,
SPA17, SPACDR, SPAG17, SPAG4, SPARC, SPART, SPART-AS1, SPAST, SPATA1, SPATA12, SPATA18, SPATS2L, SPCS3-AS1, SPECC1, SPEF2, SPESP1, SPG21, SPHK1, SPHK2, SPI1, SPIDR, SPIN1, SPIN4, SPINK1, SPINK2,
SPN, SPNS1, SPNS2, SPOCD1, SPOPL, SPPL2A, SPPL3, SPRED1, SPRED2, SPRED3, SPRING1, SPRY1, SPRY2, SPRYD3, SPTAN1, SPTBN1, SPTBN4, SQSTM1, SRBD1, SRC, SRCAP, SRCIN1, SRD5A3, SREBF1, SRF,
SRGAP1, SRGAP3, SRL, SRP14, SRP14-DT, SRPK2, SRPX2, SRR, SRRM2, SRRM2-AS1, SRSF10, SRSF11, SRSF3, SRSF7, SSBP1, SSBP2, SSBP3, SSC5D, SSH2, SSR1, SSTR3, SSUH2, SSX2IP, ST14, ST20,
ST20-MTHFS, ST3GAL1, ST3GAL2, ST3GAL5, ST6GAL1, ST6GALNAC4, ST7-AS1, ST7-OT4, STAG1, STAG1-DT, STAG2, STAM, STAM-DT, STAMBP, STARD13, STARD3, STARD3NL, STARD6, STAT3, STAT5A, STAT6, STAU1, STC2, STIM2, STIM2-AS1,
STIMATE, STIMATE-MUSTN1, STING1, STK10, STK11, STK3, STK32B, STK36, STK4, STK4-DT, STK40, STKLD1, STON1-GTF2A1L, STPG1, STRADA, STRAP, STRN3, STRN4, STT3A, STT3A-AS1, STT3B, STX11, STX16, STX16-NPEPL1, STX18-AS1,
STX6, STX7, STXBP2, STYK1, SUCLG1, SUGT1, SUGT1-DT, SUGT1P4-STRA6LP-CCDC180, SUMO1, SUMO2, SUN1, SUN2, SUPT4H1, SUPT6H, SUPT7L, SURF1, SURF2, SUSD1, SUSD6, SUZ12, SV2A, SV2C, SVEP1, SVIL, SVOPL,
SWAP70, SWSAP1, SWT1, SYBU, SYCE1L, SYF2, SYK, SYMPK, SYNCRIP, SYNE1, SYNGAP1, SYNGR2, SYNPO, SYNPO2L-AS1, SYPL1, SYPL2, SYS1, SYT1, SYT14, SYT17, SYT2, SYTL2, SYTL3, TAB2, TACC1,
TADA2B, TAF13, TAF15, TAF1C, TAF1D, TAF4, TAF5, TAF6L, TAFA2, TAFAZZIN, TAGAP, TAGLN2, TAL1, TALDO1, TAMALIN, TANC1, TAOK3, TAP2, TAPBP, TAPT1, TAS2R2, TASOR, TASOR2, TAT-AS1, TATDN3,
TAX1BP1-AS1, TBC1D1, TBC1D10B, TBC1D12, TBC1D15, TBC1D16, TBC1D17, TBC1D2, TBC1D22A, TBC1D23, TBC1D2B, TBC1D3P6, TBC1D4, TBC1D5, TBC1D8, TBC1D8B, TBC1D9, TBCD, TBILA, TBL1X, TBL3, TBPL1, TBX1, TCAIM, TCEAL9P1,
TCEANC, TCF25, TCF4, TCF7L2, TCN1, TCN2, TCP11L1, TCP11L2, TDP1, TDP2, TDRD3, TDRD9, TECPR1, TEDC1, TEDC2-AS1, TEKTIP1, TENM2, TENM3, TENM4, TENT5A, TENT5B, TESK2, TET2, TET3, TEX11,
TEX264, TEX9, TFAM, TFAP2A, TFAP2C, TFAP2E-AS1, TFCP2, TFE3, TFEB, TFEC, TFG, TFPI, TG, TGFB1I1, TGFB3, TGFBR3, TGIF1, TGM2, TH, THAP12, THAP2, THAP3, THAP6, THAP9, THBD,
THNSL1, THOC1, THRB, THSD4, THUMPD3-AS1, TIA1, TIAL1, TIAM1, TIAM2, TICAM1, TICAM2, TIFAB, TIGD1, TIMELESS, TIMM17A, TIMM8A, TIMP1, TIMP2, TIPARP, TIPE1, TIPE2, TIPRL, TJP3, TK2, TKFC,
TLCD1, TLE1, TLE4, TLK1, TLK2, TLN2, TLNRD1, TLR1, TLR4, TLR5, TLR7, TLR8, TLX1, TLX1NB, TM2D3, TM4SF1, TM4SF19, TMA16, TMBIM1, TMBIM6, TMC4, TMC6, TMC8, TMED7, TMED7-TICAM2,
TMEM116, TMEM121B, TMEM123, TMEM127, TMEM130, TMEM131, TMEM132A, TMEM14B, TMEM156, TMEM160, TMEM161B, TMEM161B-DT, TMEM164, TMEM165, TMEM167B, TMEM167B-DT, TMEM183AP4, TMEM201, TMEM216, TMEM217, TMEM218, TMEM220, TMEM252, TMEM255B, TMEM260,
TMEM30A-DT, TMEM33, TMEM37, TMEM38B, TMEM39A, TMEM40, TMEM41A, TMEM44, TMEM51, TMEM52B, TMEM53, TMEM63B, TMEM64, TMEM65, TMEM67, TMEM69, TMEM71, TMEM79, TMEM86A, TMEM87B, TMEM91, TMEM94, TMEM97P1, TMIGD3, TMSB10,
TMSB4X, TMSB4XP3, TMT1B, TMTC4, TMX1, TNF, TNFAIP2, TNFAIP3, TNFAIP8, TNFRSF10B, TNFRSF10B-AS1, TNFRSF1A, TNFRSF1B, TNFRSF8, TNFRSF9, TNFSF10, TNFSF11, TNFSF12, TNFSF12-TNFSF13, TNFSF13, TNFSF13B, TNFSF15, TNFSF4, TNFSF9, TNIP1,
TNIP3, TNKS, TNNI2, TNNT3, TNPO2, TNRC18, TNRC6B, TNS1, TNS2, TNS2-AS1, TNS3, TOB1, TOB1-AS1, TOB2, TOE1, TOMM40, TOMM70, TOP2B, TOP3A, TOPORS, TOX-DT, TP53BP1, TP53BP2, TP53I11, TP53INP2,
TP63, TP73, TPD52, TPGS2, TPI1, TPM2, TPM3, TPM4, TPPP2, TPRG1LP1, TPTEP1, TRA2B, TRABD2B, TRAF3, TRAF3IP2-AS1, TRAF3IP3, TRAF4, TRAJ31, TRAJ7, TRAK1, TRAM2, TRAM2-AS1, TRANK1, TRAPPC14, TRAPPC3,
TRAPPC8, TRAPPC9, TRAV12-2, TRAV26-1, TRBV11-3, TRBV12-2, TRBV17, TRBV2, TREM1, TREM2, TREX1, TRG-AS1, TRGC1, TRGC2, TRGJP1, TRGJP2, TRGV7, TRIB1, TRIDDENT, TRIM13, TRIM2, TRIM21, TRIM22, TRIM24, TRIM25,
TRIM28, TRIM29, TRIM31, TRIM34, TRIM36, TRIM38, TRIM39, TRIM41, TRIM46, TRIM47, TRIM5, TRIM69, TRIM8, TRIM9, TRIO, TRIP12, TRIP13, TRIR, TRMT112, TRMT13, TRMT5, TRMT9B, TRPM2, TRPM4, TRPS1,
TRPT1, TSACC, TSC1, TSC22D1, TSC22D1-AS1, TSC22D3, TSC22D4, TSEN54, TSFM, TSGA10, TSHZ1, TSHZ2, TSKU, TSKU-AS1, TSLIG3B, TSLP, TSPAN10, TSPAN14, TSPAN18, TSPAN31, TSPAN32, TSPOAP1, TSPOAP1-AS1, TSSK3, TSTD2,
TTC21B, TTC24, TTC3, TTC39A, TTC39C, TTC4, TTC41P, TTC9C, TTI1, TTI2, TTLL3, TTLL4, TTLL9, TTPA, TTYH1, TTYH3, TUBA1B, TUBA1C, TUBA4A, TUBAP15, TUBB2A, TUBB6, TUBGCP2, TUBGCP3, TUFT1,
TULP2, TUT1, TWSG1, TWSG1-DT, TXN, TXN2, TXNDC11, TXNDC12, TXNIP, TXNL1, TXNL4A, TXNL4B, TXNRD1, TXNRD2, TYK2, TYRO3, TYROBP, TZMP1, U2AF2, UBA52, UBAC2, UBALD2, UBAP2L, UBASH3B, UBB,
UBC, UBE2B, UBE2D2, UBE2E1, UBE2G1, UBE2I, UBE2L5, UBE2L6, UBE2M, UBE2N, UBE2Q1, UBE2R2, UBE2S, UBE2V1P7, UBE2Z, UBE4B, UBOX5, UBQLN1, UBQLN2, UBR2, UBR3, UBR4, UBR5, UBTD2, UBTF,
UBXN2B, UCKL1, UCP2, UFD1-AS1, UFSP1, UGCG, UGP2, UGT8, UIMC1, ULK1, ULK3, ULK4, UMLILO, UNC119, UNC5B-AS1, UNC80, UPP2, UQCC1, UQCC2, UQCR10, USHBP1, USP1, USP11, USP14, USP15,
USP16, USP22, USP25, USP3, USP32, USP34, USP34-DT, USP35, USP36, USP38, USP38-DT, USP39, USP49, USP54, USP7, USP8, USPL1, UST, UTP6, UTRN, UVRAG, VAC14, VAMP5, VAPA, VARS2,
VASP, VAV1, VAV3, VAV3-AS1, VCAM1, VCP, VCPIP1, VDAC1P9, VDAC2, VEGFA, VEPH1, VEZF1, VGF, VGLL4, VILL, VIM, VIM-AS1, VKORC1, VKORC1L1, VLDLR-AS1, VMP1, VNN2, VOPP1, VPS13D, VPS26A,
VPS26C, VPS35, VPS37B, VPS41, VPS52, VPS72, VPS9D1, VSIG2, VSTM2A, VTI1A, VTRNA1-1, VWA7, VWA8, WAC, WAPL, WAPL-DT, WARS1, WARS2, WARS2-AS1, WASF1, WASHC2A, WASHC2C, WASHC2FP, WASHC5, WBP2,
WDCP, WDFY2, WDFY3, WDFY3-AS2, WDFY4, WDPCP, WDR1, WDR11, WDR11-DT, WDR12, WDR13, WDR25, WDR46, WDR55, WDR6, WDR62, WDR7, WDR74, WDR75, WDR81, WDR87, WEE2-AS1, WFDC1, WFDC21P, WFDC3,
WHR1, WHRN, WIPF1, WIPF2, WLS, WNK1, WNK3, WNT1, WNT2B, WNT5A, WNT5A-AS1, WSB2, WTAP, WWOX, WWP2, WWTR1-AS1, XAF1, XBP1, XIAP, XPC, XPNPEP1, XPNPEP2, XPO1, XPO4, XPO6,
XPO7, XPOT, XRCC3, XRCC5, XXYLT1, XXYLT1-AS2, XYLT1, YAP1, YAP1-DT, YARS1, YBX1, YBX3, YES1, YIF1B, YIPF3, YIPF4, YJU2, YJU2B, YME1L1, YPEL3, YPEL4, YPEL5, YTHDF2, YTHDF3, YWHAB,
YWHAE, YWHAZ, YY1AP1, Y_RNA, Z69733.1, Z93241.1, Z93930.2, Z95624.1, Z97353.2, Z99716.1, ZBED5, ZBED5-AS1, ZBED8L, ZBTB10, ZBTB11-AS1, ZBTB17, ZBTB20, ZBTB20-AS4, ZBTB21, ZBTB35, ZBTB37, ZBTB4, ZBTB40, ZBTB44-DT, ZBTB47,
ZBTB6, ZBTB7B, ZBTB7C, ZC2HC1A, ZC2HC1C, ZC3H12A, ZC3H12C, ZC3H18, ZC3H4, ZC3H7A, ZC3H8, ZCCHC17, ZCCHC2, ZCCHC24, ZCCHC8, ZCWPW1, ZCWPW2, ZDHHC1, ZDHHC12, ZDHHC13, ZDHHC14, ZDHHC17, ZDHHC24, ZEB1, ZEB2,
ZEB2-AS1, ZFAND3, ZFAND3-DT, ZFAND5, ZFAND6, ZFAS1, ZFC3H1, ZFHX2, ZFHX3, ZFHX3-AS1, ZFHX4, ZFHX4-AS1, ZFP36, ZFPM2, ZFYVE1, ZFYVE16, ZFYVE21, ZFYVE26, ZGLP1, ZIC2, ZMAT5, ZMIZ1, ZMIZ1-AS1, ZMIZ2, ZMPSTE24,
ZMYM1, ZMYM3, ZMYND15, ZMYND8, ZNF106, ZNF114, ZNF142, ZNF143, ZNF143-AS1, ZNF148, ZNF18, ZNF19, ZNF195, ZNF213, ZNF213-AS1, ZNF217, ZNF219, ZNF24, ZNF253, ZNF254, ZNF264, ZNF271P, ZNF273, ZNF274, ZNF276,
ZNF280C, ZNF280D, ZNF282, ZNF286A, ZNF286B, ZNF292, ZNF318, ZNF326, ZNF333, ZNF334, ZNF335, ZNF33A, ZNF33B, ZNF345, ZNF358, ZNF366, ZNF384, ZNF385A, ZNF385C, ZNF395, ZNF425, ZNF43, ZNF433-AS1, ZNF438, ZNF441,
ZNF444, ZNF45, ZNF462, ZNF48, ZNF487, ZNF490, ZNF503, ZNF503-AS1, ZNF503-AS2, ZNF511, ZNF511-PRAP1, ZNF512B, ZNF518A, ZNF521, ZNF524, ZNF528, ZNF561, ZNF574, ZNF575, ZNF579, ZNF580, ZNF581, ZNF584, ZNF592, ZNF609,
ZNF613, ZNF616, ZNF623, ZNF627, ZNF641, ZNF646, ZNF654, ZNF655, ZNF668, ZNF670, ZNF670-ZNF695, ZNF672, ZNF674, ZNF674-AS1, ZNF680, ZNF684, ZNF687, ZNF687-AS1, ZNF701, ZNF703, ZNF706, ZNF710, ZNF711, ZNF764, ZNF771,
ZNF773, ZNF775, ZNF775-AS1, ZNF780A, ZNF787, ZNF790, ZNF813, ZNF818P, ZNF821, ZNF827, ZNF839, ZNF850, ZNF878, ZNFX1, ZNHIT1, ZNRF1, ZNRF2, ZNRF3, ZSCAN16-AS1, ZSCAN31, ZSCAN5A, ZSCAN5A-AS1, ZSCAN9, ZSWIM6, ZSWIM7,
ZSWIM9, ZWILCH
